GHR (Homo sapiens): relations recorded in MSigDB transcription factor motif sets

GHR has its expression controlled by AHR; FOXJ2; FOXO4; NF1; OR5I1; REPIN1; ZIC1; ZIC2; ZIC3.